GO term: lactation
Species: Bos taurus
Database: Gene Ontology annotations
Description: The regulated release of milk from the mammary glands and the period of time that a mother lactates to feed her young.
Identifier: GO:0007595
Synonyms: milk secretion
Parent terms: is a body fluid secretion; part of mammary gland development
Child terms with annotated genes: milk ejection reflex (1)
Aspect: biological process
Evidence codes: IBA biological aspect of ancestor; IEA electronic annotation; ISS sequence or structural similarity

Genes annotated directly (6):
- CSN2 (casein beta): involved in, IBA
- CSN3 (casein kappa): involved in, IBA
- FOXB1 (forkhead box B1): involved in, ISS; IEA
- SRC (SRC proto-oncogene, non-receptor tyrosine kinase): involved in, IEA
- STAT5A (signal transducer and activator of transcription 5A): involved in, ISS
- STAT5B (signal transducer and activator of transcription 5B): involved in, ISS

Further genes annotated to more specific terms (1):
- OXTR (oxytocin receptor)
